Organism: Caenorhabditis elegans
Source: WormBase development annotations

Genes expressed at this stage (11):
- nlp-2 (Neuropeptide-Like Protein): WBPaper00059841
- mua-6 (Intermediate filament protein ifa-2): WBPaper00046518
- abu-14 (Activated in Blocked Unfolded protein response): WBPaper00045960
- col-19 (Cuticle collagen 19): WBPaper00002222
- col-12 (Cuticle collagen 12): WBPaper00001247
- lin-42 (PAS domain-containing protein;Period protein homolog lin-42): WBPaper00040467
- zmp-1 (Matrix metalloproteinase-A): WBPaper00035457
- col-13 (Cuticle collagen 13): WBPaper00001247
- nhr-165 (Nuclear receptor domain-containing protein): WBPaper00038232
- chs-2 (Chitin synthase chs-2;chitin synthase): WBPaper00004881
- unc-32 (V-type proton ATPase 116 kDa subunit a 1): WBPaper00002318

Further genes annotated to more specific terms (7):
abu-11 abu-15 abu-5 abu-6 ina-1 lov-1 pqn-57

Life stage: L4-adult molt Ce
The stage when an animal shifts from L4 larva to adult. It includes the synthesis of new cuticle, cease of phrayngeal pumping during a lethargus stage, and the shed off of old cuticle.
Identifier: WBls:0000040
Parent terms: is a occurrent; is a C. elegans life stage occurring during larval stage; part of larva Ce
Child terms with annotated genes: L4-adult lethargus Ce (7)
